# prpf3

Organism: Homo sapiens
Source: Harmonizome dataset GeneRIF Biological Term Annotations
Set type: biological term
Association: gene-biological term associations from literature-supported statements describing functions of genes
Measurement: association by literature curation

pre-mRNA processing factor 3. The removal of introns from nuclear pre-mRNAs occurs on complexes called spliceosomes, which are made up of 4 small nuclear ribonucleoprotein (snRNP) particles and an undefined number of transiently associated splicing factors. This gene product is one of several proteins that associate with U4 and U6 snRNPs. Mutations in this gene are associated with retinitis pigmentosa-18. [provided by RefSeq, Jul 2008] (NCBI Entrez Gene Database, 9129)

Genes (5):
HNF4A, PRPF3, PRPF31, PRPF8, TASP1
